Relations of Homo sapiens CERS1 in curated interaction databases, through Pathway Commons

CERS1 interacts with ACTG1 (BioGRID) [PMID 23160995]; ATP2A1 (BioGRID) [PMID 34079125]; BDKRB1 (IntAct/BioGRID) [PMID 28298427]; CCNF (BioGRID) [PMID 36114006]; DRD2 (IntAct/BioGRID) [PMID 28298427]; EFNB2 (IntAct) [PMID 28904190]; HTR4 (IntAct/BioGRID) [PMID 28298427]; LMBR1L (BioGRID) [PMID 31073040]; LTB4R2 (IntAct/BioGRID) [PMID 28298427]; MAPK6 (IntAct/BioGRID) [PMID 21900206]; OTULINL (BioGRID) [PMID 31056421]; PLD3 (BioGRID) [PMID 35007762]; POMK (IntAct/BioGRID) [PMID 32707033]; RAB5C (BioGRID) [PMID 34079125]; RPN1 (BioGRID) [PMID 34079125]; RPN2 (BioGRID) [PMID 34079125]; SEC61B (BioGRID) [PMID 34079125]; SSR1 (BioGRID) [PMID 34079125]; TCTN3 (IntAct/BioGRID) [PMID 26638075]; TGOLN2 (BioGRID) [PMID 35696571]; TMT1A (BioGRID) [PMID 34079125]; TRIM67 (BioGRID) [PMID 36215168]; VCAM1 (BioGRID) [PMID 33961781].